Disease: left ventricular failure
Species: Homo sapiens
Database: Alliance of Genome Resources disease annotations
Description: A congestive heart failure that is characterized by dysfunction of the left ventricle, resulting insufficient delivery of blood to vital organs.
Identifier: DOID:0051064
Synonyms: left heart failure; left ventricular dysfunction; left ventricular dysfunctions
Parent terms: is a Ventricular Dysfunction
Evidence codes: IAGP association of genotype and phenotype; IEA electronic annotation; IEP expression pattern

Associated genes (12):
- ADORA1 (adenosine A1 receptor): marker via orthology, IEA based on Adora1 (Rno)
- AMPD1 (adenosine monophosphate deaminase 1): implicated, IAGP PMID:15309698
- APOE (apolipoprotein E): implicated, IAGP PMID:15077085
- CKB (creatine kinase B): marker, IEP PMID:12039490
- CKM (creatine kinase, M-type): marker, IEP PMID:12039490
- CS (citrate synthase): marker via orthology, IEA based on Cs (Rno)
- CST3 (cystatin C): marker, IEP PMID:19741512
- F2 (coagulation factor II, thrombin): marker, IEP PMID:16122628
- NNMT (nicotinamide N-methyltransferase): marker, IEP PMID:29872082
- NPPB (natriuretic peptide B): marker via orthology, IEA based on Nppb (Rno)
- PPARGC1A (PPARG coactivator 1 alpha): marker via orthology, IEA based on Ppargc1a (Rno)
- SLC9A3 (solute carrier family 9 member A3): marker via orthology, IEA based on Slc9a3 (Rno)
